Organism: Mus musculus
Source: ChIP-Atlas target genes
Method: ChIP-seq peaks within 1 kb of the transcription start site, averaged over public experiments; at most 1,000 genes are listed

Genes ranked by mean peak score (168):
Ilf2, Sspn, Knl1, Ctnna3, Polg, Mettl26, Agbl5, Asmt, Fmc1, Prmt5, Lta4h, Tia1, Smarcc2, Rab11a, Oasl1, Sacm1l, Mynn, Ndufs7, Acp6, Psmb3, H4c8, Fbxo31, Rnase4, Ang, Polr3e,
Wbp4, Elf1, Lasp1, B4gat1, Eapp, Ccdc107, Cfap418, Plekhg2, Ppp6r3, Tex14, Rps29, Npas4, Vmn2r4, Sfi1, H4c18, H4c4, H4c3, Gm51573, Glra1, Pten, Calm2, H1f2, H1f4, Xkr7, Cacng2,
Gtf3c6, Btg1, a, Txnip, BC107364, Ulk2, Mpp7, Calm1, Nkx2-4, Actb, H2bc8, H2ac8, Rpl3, Gabarap, Zbtb37, Ctnnb1, Rps9, C2cd4b, Chgb, Irs2, H2bc12, H2ac12, Fut8, Rps26, Eef2k,
Dnm1, Cltc, Rps12, H1f3, H4c12, Iqsec3, Rsrp1, Ccdc88a, Polr2j, Ogt, Zfp36l1, Sdhaf1, Pabir1, H2bc4, H2ac6, Rtbdn, Hexim2, Rps3, Tmem181a, Unc5b, Rpl22l1, Gosr1, Mtf2, Cacng3, Tob2,
Tssc4, Phip, Or13d1, H3c3, Krt14, Gm21190, Bmi1, Trp73, Zfp991, Tpi1, H4c9, Psmf1, Ubb, Tlx2, Dux, Polr2a, Srek1ip1, Cwc27, Srsf7, Utp14b, Acsl3, H4c11, Rnf103, Rdm1, Ubc,
H2bc6, Gtf2b, Hspa5, Hsp90ab1, Tmem267, Ints6, Rps21, Kmt5b, Tollip, Amd2, Amd1, Mblac1, Clptm1l, Selenop, Prcp, Celsr3, Rmi1, Hnrnpk, H2bc18, Hoxd13, Glce, Stx16, Calr, Lrp6, Fam204a,
Igf2bp1, Ccdc174, Aldh1a2, Tnfaip3, Kifc5b, Exosc6, Ints10, H2ac19, H2ac18, Rpl36, Arhgef12, Klhl36, Selenot, Dbnl, Washc2, Zkscan8, Rps3a1, Mef2a

Factor: Ezh1 (enhancer of zeste 1 polycomb repressive complex 2 subunit)
